Organism: Danio rerio
Source: Alliance of Genome Resources disease annotations
Evidence codes: IEA electronic annotation; TAS traceable author statement

Associated genes (1):
- gpr179 (G protein-coupled receptor 179): implicated, TAS PMID:22325362 | implicated via orthology, IEA based on GPR179 (Hsa), Gpr179 (Mmu)

Disease: congenital stationary night blindness 1E
A congenital stationary night blindness characterized by autosomal recessive inheritance that has material basis in homozygous or compound heterozygous mutation in the GPR179 gene on chromosome 17q12.
Identifier: DOID:0110869
Synonyms: congenital stationary night blindness 1E autosomal recessive; congenital stationary night blindness, type 1E; CSNB1E; CSNB, complete, autosomal recessive; GPR179-related condition; GPR179-RELATED DISORDERS
Parent terms: is a congenital stationary night blindness; is a autosomal recessive disease
